KSR1 (kinase suppressor of ras 1)
Homo sapiens, KEA3, prePPI library

Content: binding partners predicted by PrePPI

Interacting proteins (454):
AAK1, ABL1, ABL2, ACVR1, ACVR1B, ACVR1C, AGAP1, AGAP2, AGAP3, AKT1, AKT2, AKT3, ALK, AMHR2, APP, ARAP3, ARHGAP4, ARHGAP6, ARHGEF11, ARHGEF16, ARHGEF17, ARHGEF18, ARHGEF19, ARHGEF2, ARHGEF25,
ARHGEF26, ARHGEF37, ARHGEF4, ARHGEF40, ARHGEF6, ARHGEF7, ARHGEF9, ARRB1, ATM, AURKA, BLK, BMPR2, BMX, BRAF, BRAP, BRSK1, BRSK2, BTK, CALR, CAMK1D, CAMK1G, CAMK2A, CAMK2B, CAMK2D, CAMK2G,
CAMK4, CAMKK1, CAMKK2, CAMKV, CANX, CCNA2, CCNB1, CCND1, CCND2, CCND3, CCNE1, CCNF, CCNG2, CCNT1, CDC42BPA, CDC42BPG, CDK1, CDK10, CDK11A, CDK11B, CDK12, CDK13, CDK14, CDK15, CDK16,
CDK18, CDK2, CDK3, CDK5R1, CDK8, CDK9, CDKL2, CDKL3, CDKL4, CDKL5, CDKN2A, CHUK, CIT, CLK1, CLK2, CLK3, CLK4, CRK, CRKL, CSK, CSNK1D, CSNK1E, CSNK1G1, CSNK1G2, CSNK1G3,
CSNK2A1, CSNK2A2, CSNK2A3, CSNK2B, CUL3, CYTH3, DAB1, DAPK1, DAPK2, DAPK3, DCLK1, DCLK2, DCLK3, DDR1, DDR2, DGKZ, DMPK, DNMBP, DOK1, DOK2, DOK3, DSTYK, DYRK1A, DYRK1B, DYRK2,
ECT2, EGFR, EIF2AK2, ELK1, EP300, EPHA1, EPHA10, EPHA4, EPHA5, EPHA8, EPHB1, EPHB2, EPHB3, EPHB4, ERBB2, ERBB3, ERN1, ERN2, ESR1, FARP2, FGD2, FGFR1, FGFR2, FGFR3, FGFR4,
FGR, FLT1, FLT4, FYN, GAK, GNA12, GNA13, GNB1, GRAP, GRAP2, GRB2, GRK1, GRK2, GRK4, GRK5, GRK6, GRK7, GSK3A, GSK3B, GUCY2C, GUCY2D, HCK, HIPK1, HIPK2, HIPK3,
HIPK4, HSP90AA1, HSP90AB1, HSPA8, IGF1R, ILK, INSR, INTS1, IQSEC1, IRAK1, ITK, ITPR3, ITSN1, JAK1, JAK2, JAK3, KALRN, KDM6B, KIT, KSR1, KSR2, L3MBTL1, LATS1, LCK, LIMK1,
LIMK2, LMTK1, LMTK2, LRRK1, LRRK2, LSP1, LYN, MAK, MAP2K1, MAP2K2, MAP2K5, MAP2K7, MAP3K1, MAP3K10, MAP3K11, MAP3K13, MAP3K14, MAP3K19, MAP3K2, MAP3K20, MAP3K21, MAP3K3, MAP3K4, MAP3K5, MAP3K6,
MAP3K7, MAP3K8, MAP3K9, MAP4K1, MAP4K2, MAP4K3, MAP4K4, MAP4K5, MAPK1, MAPK11, MAPK12, MAPK13, MAPK14, MAPK15, MAPK3, MAPK4, MAPK6, MAPK8, MAPKAPK2, MAPKAPK3, MAPKAPK5, MARK1, MARK2, MARK3, MARK4,
MAST1, MAST2, MAST3, MAST4, MASTL, MATK, MBP, MCF2L, MERTK, MINK1, MKNK1, MKNK2, MOS, MUSK, MYLK, MYLK2, MYLK3, MYLK4, MYO3B, NCOR2, NEK1, NEK10, NEK3, NEK9, NISCH,
NLK, NME1, NOTCH1, NOTCH2, NPAS4, NPR1, NRBP1, NTRK1, NTRK2, NTRK3, NUAK1, NUAK2, OBSCN, PAK1, PAK2, PAK3, PAK4, PAK5, PAK6, PDGFRA, PDGFRB, PDPK1, PEAK1, PHKG1, PHKG2,
PKDCC, PKMYT1, PLEKHG2, PLEKHG3, PLEKHG4B, PLEKHG5, PLK1, PLK2, PLK3, PLK5, PNCK, POMK, PPP2CB, PPP2R2A, PPP2R5A, PPP2R5B, PRAG1, PRKAA1, PRKACA, PRKACB, PRKACG, PRKAR1B, PRKAR2A, PRKCA, PRKCB,
PRKCD, PRKCE, PRKCG, PRKCH, PRKCI, PRKCQ, PRKCZ, PRKD1, PRKD2, PRKG1, PRKG2, PRKX, PRMT2, PRP4K, PSD, PSKH1, PTK2, PTK2B, RAB29, RAB33A, RAB37, RAF1, RALGDS, RAPGEF3, RASA1,
RASSF1, RB1, RET, RND2, ROCK1, ROR2, RPS6KA1, RPS6KA2, RPS6KA3, RPS6KA4, RPS6KA6, RPS6KB1, RPS6KB2, RPS6KC1, RPS6KL1, RREB1, RUNX1T1, SBK2, SCYL1, SCYL2, SDF4, SFN, SGK2, SGK3, SH2B2,
SH2D3A, SH2D3C, SHC1, SHC2, SHC3, SIK1, SIK2, SIK3, SKAP1, SLK, SMAD3, SOCS1, SOCS3, SOS1, SPEG, SQSTM1, SRC, SRMS, SRPK1, SRPK2, STAT1, STAT3, STK11, STK24, STK25,
STK26, STK3, STK32B, STK32C, STK35, STK36, STK38, STK40, STKLD1, STRADA, SYK, TAOK2, TBCK, TEK, TESK2, TGFBR1, TIE1, TLK1, TNIK, TNK1, TNK2, TNNI3K, TP53, TRIB1, TRIB3,
TRIM28, TRIO, TSSK1B, TSSK2, TSSK3, TSSK4, TTBK1, TTBK2, TTN, ULK1, ULK2, ULK3, ULK4, VAV1, VAV2, VAV3, VRK2, VRK3, WNK1, WNK2, WNK3, XPO1, YES1, YWHAB, YWHAE,
YWHAG, YWHAH, YWHAQ, YWHAZ
